Organism: Homo sapiens
Source: Harmonizome dataset GeneRIF Biological Term Annotations
Set type: biological term
Association: gene-biological term associations from literature-supported statements describing functions of genes
Measurement: association by literature curation

Genes (7):
AFDN ELL FGF2 KMT2A MLLT3 MLLT6 TP53

Gene list: mllell
